Gene list: TG(18:2(9Z,12Z)/20:4(8Z,11Z,14Z,17Z)/22:4(7Z,10Z,13Z,16Z))
Species: Homo sapiens
Database: Harmonizome dataset HMDB Metabolites of Enzymes
Link: http://www.hmdb.ca/metabolites/HMDB52777
Set type: metabolite
Association: protein-metabolite associations by manual literature curation
Measurement: association by literature curation

Genes (34):
- MOGAT3 (monoacylglycerol O-acyltransferase 3)
- APOA1 (apolipoprotein A1)
- APOB (apolipoprotein B)
- PNLIP (pancreatic lipase)
- APOA5 (apolipoprotein A5)
- CPT2 (carnitine palmitoyltransferase 2)
- MTTP (microsomal triglyceride transfer protein)
- LIPC (lipase C, hepatic type)
- P4HB (prolyl 4-hydroxylase subunit beta)
- APOA4 (apolipoprotein A4)
- MGLL (monoglyceride lipase)
- CPT1A (carnitine palmitoyltransferase 1A)
- DGAT2 (diacylglycerol O-acyltransferase 2)
- LIPG (lipase G, endothelial type)
- LPL (lipoprotein lipase)
- APOE (apolipoprotein E)
- CEL (carboxyl ester lipase)
- CD36 (CD36 molecule (CD36 blood group))
- PNLIPRP1 (pancreatic lipase related protein 1)
- PNPLA4 (patatin like domain 4, phospholipase and triacylglycerol lipase)
- LIPE (lipase E, hormone sensitive type)
- LIPF (lipase F, gastric type)
- CPT1B (carnitine palmitoyltransferase 1B)
- CETP (cholesteryl ester transfer protein)
- DGAT1 (diacylglycerol O-acyltransferase 1)
- PNPLA3 (patatin like domain 3, 1-acylglycerol-3-phosphate O-acyltransferase)
- PLB1 (phospholipase B1)
- MOGAT2 (monoacylglycerol O-acyltransferase 2)
- APOC3 (apolipoprotein C3)
- LIPA (lipase A, lysosomal acid type)
- SLC27A1 (solute carrier family 27 member 1)
- CES1 (carboxylesterase 1)
- MOGAT1 (monoacylglycerol O-acyltransferase 1)
- PNLIPRP2 (pancreatic lipase related protein 2 (gene/pseudogene))
